cervical epithelium
Homo sapiens, Harmonizome dataset TISSUES Text-mining Tissue Protein Expression Evidence Scores

Set type: tissue
Association: protein-tissue associations from automated text-mining of biomedical literature
Measurement: association by text-mining

Genes (259):
CDKN2A, ZNF614, WDR59, TP53, MORF4L2, FHIT, HS3ST2, KATNAL2, NUP210, IVL, MRFAP1, OR2AG1, CCHCR1, COL25A1, MKI67, ATAD2, CDH1, NMD3, P2RX7, MCM5, LRIG2, MIB1, AQP8, SLC12A7, RNGTT,
LDHD, PCNA, SYCP2, IFNK, EGFR, TRIM2, SYT9, DLG1, NUSAP1, LGALS7B, SLPI, SLC12A6, MIR211, HNRNPAB, AGRN, CSTF2, IRAG2, BCL2, TWIST2, EIF4A1, WWP2, DHRS4, SERPINB4, ATP13A1, GOLIM4,
SPRR2A, CCNB2, PTGER4, CAPN6, MCM7, KRT14, ZNF350, HNRNPDL, MYBL2, PRDX3, CTDSPL, UBE2C, DEFA4, HNRNPC, OR3A1, ESR1, FGF7, FTSJ1, SKP2, DAXX, ST6GAL2, KRT17, CDC20, IFI44, MUC4,
AJAP1, KRT4, FGFR2, RPSA, C12orf57, TGFB1, NDUFA13, SLC52A3, DNTT, LMX1B, AKTIP, GP5, HOXB4, TCL1A, RB1, SPAG1, AADACL3, HMGN2, CLIC1, COL6A2, MCM6, TLR7, ZFYVE9, HNRNPD, CDKN3,
ANXA4, DEFA3, GPC4, DUSP3, ISG15, SMARCC1, MMP9, PTEN, KRT8, MIR10A, CYP2C18, ITGA9, SPRR1B, B3GALNT1, CCND1, CD44, MELK, HRAS, STAC, ORAI1, COPA, IL1A, RARB, SIX1, TRHDE,
OLFM4, PTGS2, GAPDH, IMPDH2, TLR3, MSI1, GSTA3, GSTA4, GSTA2, LRIG1, DDX47, GSTA1, CUTA, REXO1L1P, DEFB4A, MIR100, VPS11, CD79A, DEDD, STIM1, CLDN7, CD4, RBP1, NAB2, EPS8,
CASP3, NPY1R, KRTAP1-3, EZR, KRTAP1-1, NEDD9, TFF1, SOX8, SFRP1, HOXB2, TOP2A, PRUNE1, SPINK5, CDKN1A, SMO, ELAVL1, CCR5, DEK, MIR203A, TLR4, CXCL8, CXCR4, CGN, PIAS3, CYP2D6,
IGFBP3, MSRA, HOXB13, PLOD2, HYAL1, CRHBP, TFPI2, GYPC, ESD, S100A2, POU4F3, ARID1A, PAX1, CLTC, IHH, ADAM15, IFNA1, ESCO2, SIAH1, HOXA13, KRT16, PPIB, CYP2A6, PSIP1, MMP16,
VEGFA, TP73, MLH1, CD34, HHAT, FN1, PGLYRP1, ABCA3, PRC1, CDC6, AREG, ADAM9, HLA-DPB1, CD248, BAX, HOXB1, ELF3, MDM2, FLG, LMX1A, TFRC, CASP8, RRAS, KLK8, EDN3,
CRYGD, ACAT1, STMN1, CASP10, CD46, ST14, KLK7, RFC2, TRADD, TNFRSF12A, HDAC6, MTDH, CSNK2A1, CD55, CCR4, PTGS1, CD59, IRAK1, IL1B, GRPR, SERPIND1, MYO5A, STAT2, GOLPH3, TLR8,
NOD1, MMP25, ABCB11, KAT2B, IGF1R, SNAP23, IGF1, EPHX1, CARD17P
